Gene list: ZNF354C
Species: Homo sapiens
Database: Harmonizome dataset JASPAR Predicted Transcription Factor Targets
Description: zinc finger protein 354C.  (NCBI Entrez Gene Database, 30832)
Link: http://www.ncbi.nlm.nih.gov/gene/30832
Set type: transcription factor
Association: target gene-transcription factor associations predicted using known transcription factor binding site motifs
Measurement: association by computational motif search

Genes (1392):
AADACL4, AAK1, ABCA12, ABCA2, ABCA3, ABCA9, ABCB5, ABCC13, ABCF3, ACOT6, ACOT7, ACOXL, ACSS3, ADAM1A, ADAM21, ADARB2-AS1, ADCY2, ADGRE2, ADGRG6, ADGRL1, ADK, ADTRP, AGA, AGAP3, AGBL1,
AGPAT3, AGPAT4, AGT, AHRR, AIF1L, AIRE, AIRIM, ALAD, ALDH7A1, ALG13, ALG3, ALOX12, ALOX15, ALOX5AP, AMIGO1, AMN, AMOTL2, AMY2B, ANAPC11, ANKFN1, ANKRD34A, ANKRD9, ANKUB1, ANO1, ANO6,
AOC4P, APC2, APEX2, APH1A, APOO, APP, APTX, AQP9, ARFGEF2, ARFIP1, ARHGAP27, ARHGEF25, ARHGEF4, ARID3C, ARL17A, ARL17B, ARLN, ARPP21, ARSF, ART1, ART3, ASAP1-IT1, ASB8, ASPDH, ASPHD2,
ASS1, ASTN2, ATAD3A, ATF5, ATF7, ATOH8, ATP10A, ATP2A1, ATP2C2, ATP5MC3, ATP5MK, ATP6V1E2, ATP6V1G2-DDX39B, ATP8A2, ATRIP, B2M, B9D1, BABAM1, BACH1, BAIAP3, BANF1, BASP1P1, BATF, BAX, BBLN,
BCAP31, BCAS2, BCL2L10, BCORL1, BCR, BCS1L, BDNF, BET1L, BHLHA15, BIK, BLTP2, BMP1, BMP8A, BORA, BPNT1, BRAT1, BRD2, BRD4, BRDT, BRF2, BRI3, BSDC1, BTN3A2, BUB1B, BUD13,
C10orf55, C17orf100, C1orf105, C1QTNF8, C1QTNF9, C1R, C5, C6orf136, C8A, CABP5, CABP7, CACNA1F, CACNB2, CACNG5, CACNG8, CALHM2, CAMKV, CAMSAP1, CAMSAP3, CAPN10, CAPN7, CASKIN1, CASP4, CASP8AP2, CAST,
CAV1, CBLN3, CC2D1A, CCDC12, CCDC162P, CCDC24, CCDC32, CCDC6, CCDC77, CCHCR1, CCK, CCL24, CCL3L1, CCN5, CCS, CCT4, CD207, CD58, CD59, CD72, CD8B, CD99P1, CDC25A, CDH1, CDH19,
CDH26, CDH3, CDK10, CDK11A, CDK12, CDK3, CDK7, CDKN2A, CDON, CDX1, CDY1, CDY1B, CDY2A, CDY2B, CELF5, CELF6, CEP170B, CFAP206, CFAP263, CFAP61, CFL1P1, CFL2, CHCHD3, CHI3L2, CHIC1,
CHML, CHP1, CHRD, CHRM2, CHRNA2, CHRNB1, CHST10, CHST12, CIAO3, CILK1, CIMIP1, CIMIP2B, CIMIP2C, CITED1, CKM, CLASRP, CLBA1, CLCA1, CLCF1, CLDN19, CLEC4GP1, CLHC1, CLIC4, CLPSL2, CLTRN,
CMTM3, CNFN, CNMD, CNOT6, COL16A1, COL18A1, COL7A1, COPS7A, COPS9, CORO1C, COX8A, COXFA4, CPN1, CPZ, CREM, CRISPLD2, CRLF2, CRMP1, CRTAM, CRTAP, CRYGN, CSAG1, CSF3, CST13P, CST5,
CST8, CSTF1, CT47A1, CT47A6, CTBP2, CTF1, CTNNBIP1, CTU1, CUL4B, CX3CR1, CXXC1, CYP21A2, CYP2D6, CYP2D7, CYP2F1, CYP4F12, CYP4F30P, CYTIP, CYTL1, DAD1, DAG1, DAPK3, DAZ1, DAZ2, DBNDD1,
DBNDD2, DCAF12L2, DCLRE1B, DCN, DCP2, DCST2, DCTN1, DCUN1D1, DCUN1D2, DDB2, DDN, DDR1, DDX19A, DDX39B, DEFB130A, DEFB134, DENND2B, DGCR5, DGKD, DGKQ, DGLUCY, DIABLO, DIDO1, DIP2C-AS1, DIPK1B,
DIRAS1, DIRAS2, DIRC1, DKFZp451B082, DKK3, DKKL1, DMRTC1, DMRTC1B, DMTN, DNAJB13, DNAJB5, DNAJC12, DNAJC6, DNAJC7, DNASE1L1, DNASE1L2, DNMT1, DPEP3, DPF1, DPM3, DPYSL3, DPYSL4, DPYSL5, DRC8, DRD1,
DRD4, DRD5, DSP, DSTNP2, DTHD1, DUS4L, DUSP7, DYNC2LI1, DYNLL1, DYNLT4, E2F6, EARS2, ECE2, ECPAS, EDDM3B, EDEM3, EDRF1, EGLN3, EHMT2, EIF2B4, EIF3J, EIF4E, EIF4G3, ELL, ELOA3P,
ELOB, ELP3, ELSPBP1, EMC9, ENPP2, ENY2, EP400, EPB42, EPN3, EPOP, EPS8L1, ERAP2, ERN2, ESCO2, ESR1, ESRRG, ETV1, EXPH5, EYS, FADS3, FADS6, FAIM, FAM110B, FAM13C, FAM149A,
FAM151B, FAM170B, FAM171B, FAM184A, FAM218A, FAM219B, FAM25C, FAM25G, FAM76A, FAM86B1, FAM90A1, FANCE, FATE1, FBN3, FBXL16, FBXL3, FBXL9P, FBXO40, FBXO47, FCF1, FCGR1BP, FCHSD2, FCN1, FES, FLCN,
FLJ12825, FLJ23867, FLJ37035, FLOT1, FLT4, FOLH1, FOXA2, FOXE3, FOXF2, FUOM, FUT7, FUZ, FXYD5, G3BP2, GABBR1, GABPA, GABRA1, GABRB2, GABRB3, GABRR1, GANAB, GAS8-AS1, GAST, GATA2, GCM1,
GCNT2, GDF7, GDPD2, GDPGP1, GET3, GFI1, GFOD3P, GFRA1, GHRL, GLE1, GLI1, GLI2, GLYCTK, GMFG, GMIP, GNL1, GNPTG, GNRHR2, GP2, GPANK1, GPD1, GPHRB, GPR107, GPR17, GPR173,
GPR32, GPR52, GPR68, GRB7, GRIN3B, GRM5, GSR, GTF2F2, GTF2H4, GTPBP6, GUCY1A1, H19, H4C7, H4C8, HAND1, HAS2-AS1, HAS3, HAUS1, HAUS7, HCG26, HCG27, HCP5, HECW1, HEPACAM2, HES5,
HEXD, HGC6.3, HID1, HIF3A, HIKESHI, HINT1, HINT2, HIVEP2, HLA-DRB1, HLA-E, HLF, HMG20B, HMGB3, HNMT, HNRNPF, HOGA1, HOXA11, HOXB7, HOXC13, HPSE, HRH2, HSD17B7, HSD17B7P2, HSP90AA4P, HSP90AB1,
HSPB6, HTR2A, HTT, IFFO1, IFITM2, IFRD1, IFT80, IGBP1, IGF1, IGFALS, IGFL4, IHH, IKZF2, IKZF3, IL11RA, IL13RA1, IL15RA, IL17C, IL21, IL2RB, IL3RA, ILK, ING5, INHBC, INHBE,
INPP5D, INSL3, INTS11, IP6K1, IRX2, ISG20L2, ITFG2, ITGAX, ITGB1BP2, ITIH2, ITPRIPL2, JADE3, JAML, JOSD1, KANK2, KANSL3, KAZN, KBTBD6, KCNA10, KCNB1, KCNIP3, KCNQ2, KCNT2, KCTD11, KDM2B,
KIAA0930, KIAA1549L, KIDINS220, KLF10, KLF11, KLHDC2, KLHDC3, KLHDC8B, KLHL14, KLHL18, KLHL38, KLK4, KLK5, KMT2A, KPNA1, KPNA7, KRABD2, KREMEN1, KRT10, KRT17, KRT19P2, KRT2, KRT73, KRTAP10-5, KRTAP13-2,
KRTAP4-2, KRTAP5-2, LAGE3, LAPTM5, LASP1, LAT2, LCP1, LDLRAD1, LENG8, LEO1, LFNG, LGALS4, LGI3, LGR4, LHFPL3, LIN7B, LINC00102, LINC00111, LINC00112, LINC00312, LINC00336, LINC00685, LINC01555, LINC02393, LINC02878,
LINC02903, LITAF, LLGL1, LMTK1, LMX1B, LNX1, LOC100128593, LOC100129636, LOC100133267, LOC100271832, LOC100288748, LOC100379224, LOC100507547, LOC154872, LOC202181, LOC256880, LOC284632, LOC338963, LOC400958, LOC401052, LOC401177, LOC401242, LOC641746, LOC728739, LOC93432,
LPIN1, LRCH3, LRP8, LRRC37B, LRRC61, LRRC71, LRRC75A, LRRIQ3, LSM2, LTA4H, LTB4R, LYPD6B, MACO1, MADD, MAFA, MAGEA11, MAGEB1, MAL2, MAML1, MAP1LC3B, MAP4K1, MAP7D3, MAPK15, MAPK4, MAPK6,
MAPK8, MAPK8IP2, MATK, MATR3, MAZ, MB, MBD3L2, MCAM, MCAT, MCCC1, MCCC2, MCHR2, MDP1, MED12L, MED19, MED24, MED29, MED31, MEGF11, MEMO1, METTL21A, MFNG, MGAT1, MGAT4C, MGAT5B,
MGC72080, MIB1, MICA, MICU1, MILR1, MIMS1, MINDY1, MIR105-1, MIR106A, MIR1207, MIR129-1, MIR1324, MIR148A, MIR16-1, MIR181C, MIR191, MIR1914, MIR192, MIR199A2, MIR2052, MIR2113, MIR26B, MIR302B, MIR3151, MIR3160-2,
MIR3197, MIR320A, MIR339, MIR33B, MIR3648-1, MIR365B, MIR3679, MIR3687-1, MIR3690, MIR377, MIR4272, MIR4292, MIR4296, MIR4298, MIR4304, MIR4309, MIR4326, MIR4327, MIR450A2, MIR505, MIR520C, MIR532, MIR548F5, MIR570, MIR573,
MIR618, MIR767, MIR9-1HG, MKLN1, MLANA, MMP27, MMP8, MMS22L, MOB4, MOBP, MOGAT2, MOGAT3, MORN2, MPLKIP, MRO, MRPL11, MRPL52, MRPS12, MS4A7, MS4A8, MSL2, MSRB1, MSTN, MSX2P1, MT1DP,
MT4, MTERF4, MTFMT, MTIF2, MTIF3, MTMR1, MUC15, MUC2, MUC22, MVP, MX2, MYH6, MYH7B, MYL1, MYSM1, NACA, NADSYN1, NAGS, NAPSB, NAV1, NBEA, NBPF14, NCALD, NCOR1, NDRG4,
NDUFAF3, NDUFAF4, NDUFS2, NECTIN2, NEK6, NEK7, NES, NEU1, NFKBIE, NGDN, NGEF, NHEJ1, NHERF2, NIBAN1, NIBAN2, NIPA1, NIPSNAP1, NISCH, NIT2, NKX2-3, NKX3-1, NLRC5, NLRP1, NMB, NOD2,
NOL10, NOL3, NOM1, NOP14-AS1, NOS1, NPEPL1, NPHP4, NPHS2, NPNT, NPRL2, NR0B2, NR2F6, NRG1, NSD2, NSUN6, NTMT2, NUCB1, NUDT16, NUDT4B, NUP155, NUP85, NUP88, NYX, OLFML2B, ONECUT1,
OR10AG1, OR10G2, OR10H2, OR10T2, OR1A1, OR1F2P, OR2A14, OR2M1P, OR51B5, OR52L1, OR56A1, OR56A3, OR5AU1, OR5P2, OR7D4, OR8D1, ORM2, OSBPL2, OTC, OTOA, OTOP2, OTULIN, OTX2, P2RX1, P2RX5,
P2RX5-TAX1BP3, P3H1, PACSIN1, PAH, PALD1, PAN2, PAQR7, PARP15, PARP6, PBX4, PCDH11X, PCDH20, PCDHB10, PCGF2, PDCD1, PDCD2, PDE11A, PDE4A, PDE6B, PDGFB, PDIA3P1, PDLIM1, PDP1, PDZRN4, PEX12,
PEX19, PFKFB4, PFKL, PGA4, PGA5, PGAP1, PGAP6, PGLYRP2, PGM3, PHACTR3, PHEX, PHF14, PHF19, PHF7, PHLDB3, PIBF1, PIK3R5, PIM3, PIN1P1, PINK1, PIP4P2, PLA2G15, PLA2G4C, PLCB4, PLCD1,
PLCXD1, PLEC, PLEKHA4, PLEKHG6, PLET1, PLOD1, PLPP5, PLSCR3, PLTP, PLXNB2, PMS2, PODNL1, POGLUT1, POLA1, POLE, POLR3C, POMZP3, POP1, PP14571, PPEF1, PPIAL4G, PPIH, PPM1D, PPM1E, PPP1R12C,
PPP1R26, PPP1R2B, PPP1R3F, PPP1R42, PPP6R1, PQBP1, PRAME, PRDM6, PRDX6, PRKAR1B, PRKCB, PRKD2, PRLH, PRMT2IP, PRMT3, PRR16, PRR20A, PRR20B, PRR20C, PRR20D, PRR20E, PRR35, PRR5, PRRC2A, PRSS35,
PRSS50, PSMB3, PSORS1C1, PTAFR, PTGIS, PTMA, PTPA, PTPN11, PTPN2, PTPN21, PTPRU, PTX4, PWRN2, PXDC1, PXMP2, PXT1, PYM1, PYROXD1, RAB37, RAB39B, RAB3C, RAB40A, RAD17, RAD51, RAET1G,
RAG2, RALGAPB, RAMAC, RANGAP1, RAP1A, RASD1, RASGRF1, RASGRP1, RASGRP2, RASL11B, RASSF3, RASSF8, RBM26, RBM28, RBM34, RECQL, RELT, RENBP, REREP3, REXO1L1P, REXO1L2P, RFESD, RFLNB, RGCC, RGL4,
RGPD4, RGPD5, RGS18, RGS4, RGS6, RIMS3, RIOX1, RIPOR1, RIPOR2, RLIG1, RMI1, RNASE1, RNF10, RNF148, RNF183, RNF39, RNMT, RPAIN, RPE, RPL11, RPL26, RPP14, RPS14, RPS18, RPS19BP1,
RPS4X, RPS4Y1, RPS4Y2, RPSAP9, RSKR, RTKN, RTL8A, RUFY4, RUNX1T1, S100A4, SAMD9, SAPCD2, SARDH, SBF1, SBK2, SCAMP3, SCARNA1, SCGB2A2, SCGB3A2, SCIMP, SCN2B, SCO2, SCP2, SDHAF3, SDR9C7,
SEC14L3, SEC16B, SEC61B, SEC62, SELENBP1, SELENOF, SELENON, SELENOS, SENP1, SENP7, SEPTIN9, SERGEF, SERINC2, SERPINB4, SERPINE1, SETBP1, SFRP1, SFT2D3, SGMS2, SH2B2, SH3BP2, SHROOM1, SIAE, SIPA1L2, SIRAL2,
SIRPB1, SKI, SLAIN1, SLC16A13, SLC16A2, SLC19A1, SLC22A15, SLC22A17, SLC22A9, SLC25A26, SLC25A39, SLC26A6, SLC27A5, SLC2A11, SLC2A2, SLC35C1, SLC35D2, SLC39A12, SLC39A4, SLC41A3, SLC45A1, SLC47A2, SLC5A11, SLC66A1LP, SLC75A1,
SLC8B1, SLCO1C1, SLITRK4, SLURP1, SMARCD3, SMC2, SMCO4, SMG1, SMIM15, SMIM21, SMTNL1, SNORA17A, SNORA21, SNORA53, SNORA64, SNORD113-2, SNORD114-15, SNORD114-22, SNORD114-31, SNORD115-34, SNORD115-45, SNORD116-28, SNORD116-3, SNORD116-5, SNORD116-7,
SNORD116-9, SNORD125, SNORD15A, SNORD21, SNORD36C, SNORD45B, SNORD7, SNX16, SNX22, SNX31, SORBS1, SOWAHD, SOX1, SP3, SPACDR, SPATA13, SPATA31E1, SPATC1L, SPATS2, SPI1, SPMIP3, SPOCD1, SPP1, SPRR2D, SPRR3,
SPTSSA, SRC, SRL, SRP68, SSR3, ST20-MTHFS, ST6GALNAC4, ST8SIA2, STAG3L1, STAG3L2, STAG3L3, STAT5A, STAT6, STIM1, STIM2, STIMATE, STIMATE-MUSTN1, STK24, STK26, STK32B, STK4, STOML3, STRIP1, STS, STX4,
SUFU, SUSD3, SUV39H2, SYCE1L, SYCE3, SYNE2, SYT1, SYTL2, TAB3, TAF4, TAF6, TAF6L, TAFA5, TAL2, TAS1R1, TAS2R50, TASOR, TBCEL, TCAIM, TCEAL7, TCF19, TCF7, TCTN1, TEAD2, TECRL,
TEN1, TEN1-CDK3, TFB1M, TFCP2, TFF1, TGFBR2, THSD1, TICAM1, TIGD4, TIMM29, TIPRL, TLCD5, TLR9, TM4SF18, TM7SF2, TMC6, TMED5, TMEM106C, TMEM11, TMEM144, TMEM14C, TMEM184A, TMEM184B, TMEM186, TMEM196,
TMEM207, TMEM221, TMEM223, TMEM231, TMEM235, TMEM26, TMEM278, TMEM50A, TMEM63C, TMEM9, TMEM95, TMEM97, TMF1, TMSB10, TMT1B, TNF, TNFAIP1, TNFRSF10B, TNFRSF9, TNIP2, TNKS2, TNRC18, TNXA, TNXB, TOE1,
TOGARAM1, TOMM34, TOP1MT, TP53I11, TP63, TPPP, TPRA1, TPTE, TRAFD1, TRIM11, TRIM15, TRIM26, TRIM40, TRIM41, TRIM52, TRIO, TRIOBP, TRIP13, TRPV1, TRPV6, TSEN54, TSGA10, TSHZ2, TSPAN4, TSPAN8,
TSTD2, TTTY10, TTTY17A, TTTY17B, TTTY17C, TTTY2, TTTY22, TTTY2B, TTTY4, TTTY4B, TTTY4C, TTTY5, TTYH1, TUBA1C, TUBBP5, TUBE1, TUT7, TWIST1, TXK, TXNDC5, TXNDC8, TYMSOS, TYROBP, U2AF1, UBA52,
UBAC2, UBE2E2, UBE2V1, UBN2, UBQLN3, UCKL1, UCN, UGT2B4, UMPS, UPK3B, UPP1, UPRT, UQCC5, URM1, UROS, USP10, USP12, USP20, USP21, USP44, USP7, UXS1, VAPA, VARS1, VCF2,
VEGFC, VEPH1, VGLL2, VKORC1L1, VPS25, VPS54, VRK3, VSIG10, VTN, VWA8, WASH2P, WASHC2A, WDR45, WDR70, WDR97, WDTC1, WFS1, WNT3, WRNIP1, XKR7, YWHAG, YY1, ZBTB14, ZBTB16, ZBTB18,
ZC3H11A, ZC3H7A, ZCCHC7, ZCRB1, ZDHHC1, ZDHHC3, ZEB1, ZFAND5, ZFP57, ZFYVE27, ZMYM4, ZMYND10, ZNF219, ZNF239, ZNF251, ZNF295-AS1, ZNF385A, ZNF41, ZNF436-AS1, ZNF440, ZNF444, ZNF460, ZNF552, ZNF555, ZNF575,
ZNF598, ZNF605, ZNF610, ZNF611, ZNF629, ZNF668, ZNF682, ZNF69, ZNF701, ZNF735, ZNF80, ZNF815P, ZNF833P, ZNF862, ZSCAN12, ZSWIM1, ZYG11A
